negative regulation of fat cell differentiation
Homo sapiens, Harmonizome dataset GO Biological Process Annotations 2023

Any process that stops, prevents, or reduces the frequency, rate or extent of adipocyte differentiation. (Gene Ontology, GO_0045599)

Link: http://amigo.geneontology.org/amigo/term/GO_0045599
Set type: biological process
Association: gene-biological process associations from curated gene annotations
Measurement: association by literature curation

Genes (33):
ADIPOQ ANKRD26 ASXL1 BBS12 BMAL1 BMP2 CCDC85B E2F1 ENPP1 FERMT2 FLCN FOXO1 GPER1 GPS2 IL6 LRP3 PTGR3 RORA RUNX1T1 SIRT1 SIRT2 SMAD3 TGFB1 TNF TRIB2
TRIB3 TRIO WNT1 WNT10B WNT5A WWTR1 YAP1 ZFP36L2
